Organism: Escherichia coli K-12
Source: Gene Ontology annotations
Aspect: biological process
Evidence codes: IBA biological aspect of ancestor

Genes annotated directly (1):
- add (adenosine deaminase): involved in, IBA

GO term: inosine biosynthetic process
The chemical reactions and pathways resulting in the formation of inosine, hypoxanthine riboside, a nucleoside found free but not in combination in nucleic acids except in the anticodons of some tRNAs.
Identifier: GO:0046103
Synonyms: inosine anabolism; inosine biosynthesis; inosine formation; inosine synthesis
Parent terms: is a inosine metabolic process; is a purine ribonucleoside biosynthetic process
